# RO-3306

Organism: Homo sapiens
Source: Harmonizome dataset LINCS KinomeScan Kinase Inhibitor Targets
Set type: small molecule
Association: kinase-small molecule associations by percent inhibition of kinase by small molecule
Measurement: chemical bioactivity

Genes (32):
- STK17A (serine/threonine kinase 17a)
- STK17B (serine/threonine kinase 17b)
- CIT (citron rho-interacting serine/threonine kinase)
- CLK1 (CDC like kinase 1)
- CLK4 (CDC like kinase 4)
- DMPK (DM1 protein kinase)
- BMP2K (BMP2 inducible kinase)
- CSNK2A2 (casein kinase 2 alpha 2)
- CLK3 (CDC like kinase 3)
- FLT3 (fms related receptor tyrosine kinase 3)
- STK33 (serine/threonine kinase 33)
- CDK7 (cyclin dependent kinase 7)
- MAPK15 (mitogen-activated protein kinase 15)
- CLK2 (CDC like kinase 2)
- PRKX (protein kinase cAMP-dependent X-linked catalytic subunit)
- GAK (cyclin G associated kinase)
- BMPR2 (bone morphogenetic protein receptor type 2)
- MYLK (myosin light chain kinase)
- IRAK1 (interleukin 1 receptor associated kinase 1)
- AAK1 (AP2 associated kinase 1)
- CSNK2A1 (casein kinase 2 alpha 1)
- DYRK2 (dual specificity tyrosine phosphorylation regulated kinase 2)
- HIPK4 (homeodomain interacting protein kinase 4)
- RIOK1 (RIO kinase 1)
- MAP4K2 (mitogen-activated protein kinase kinase kinase kinase 2)
- DAPK3 (death associated protein kinase 3)
- CDC42BPB (CDC42 binding protein kinase beta)
- ROCK1 (Rho associated coiled-coil containing protein kinase 1)
- PKN2 (protein kinase N2)
- ROCK2 (Rho associated coiled-coil containing protein kinase 2)
- PIM1 (Pim-1 proto-oncogene, serine/threonine kinase)
- CSNK1G3 (casein kinase 1 gamma 3)
